# PMC2901871__F7

Organism: Homo sapiens
Source: Harmonizome dataset PFOCR Pathway Figure Associations 2024
Set type: pathway
Association: protein-pathway associations extracted from figures in published literature
Measurement: association by literature curation

Gemin5 delivers snRNA precursors to the SMN complex for snRNP biogenesis (Pathway Figure Optical Character Recognition, )

Genes (7):
- GEMIN2 (gem nuclear organelle associated protein 2)
- GEMIN6 (gem nuclear organelle associated protein 6)
- PHAX (phosphorylated adaptor for RNA export)
- GEMIN7 (gem nuclear organelle associated protein 7)
- GEMIN5 (gem nuclear organelle associated protein 5)
- GEMIN8 (gem nuclear organelle associated protein 8)
- GEMIN4 (gem nuclear organelle associated protein 4)

Study: PMC2901871
Link: https://pfocr.wikipathways.org/figures/PMC2901871__F7.html
